Gene set: peripheral nerve sheath cancer cell
Species: Homo sapiens
Database: Harmonizome dataset TISSUES Text-mining Tissue Protein Expression Evidence Scores
Description: A peripheral nerve sheath tumor (PNST) is a nerve sheath tumor in the peripheral nervous system. (BRENDA Tissue and Enzyme Source Ontology, BTO_0005315)
Set type: tissue
Association: protein-tissue associations from automated text-mining of biomedical literature
Measurement: association by text-mining

Genes (96):
- NF1 (neurofibromin 1)
- COPRS (coordinator of PRMT5 and differentiation stimulator)
- ATAD5 (ATPase family AAA domain containing 5)
- EVI2A (ecotropic viral integration site 2A)
- RNF135 (ring finger protein 135)
- ADAP2 (ArfGAP with dual PH domains 2)
- PDGFRL (platelet derived growth factor receptor like)
- ILF3 (interleukin enhancer binding factor 3)
- MTOR (mechanistic target of rapamycin kinase)
- KPNB1 (karyopherin subunit beta 1)
- EYA4 (EYA transcriptional coactivator and phosphatase 4)
- SUZ12 (SUZ12 polycomb repressive complex 2 subunit)
- RASA1 (RAS p21 protein activator 1)
- MIR210 (microRNA 210)
- EGFR (epidermal growth factor receptor)
- RALA (RAS like proto-oncogene A)
- AFG2A (AAA ATPase AFG2A)
- RREB1 (ras responsive element binding protein 1)
- CHST11 (carbohydrate sulfotransferase 11)
- RSPO2 (R-spondin 2)
- AURKA (aurora kinase A)
- EYA2 (EYA transcriptional coactivator and phosphatase 2)
- NRG1 (neuregulin 1)
- TPD52 (tumor protein D52)
- EFNA3 (ephrin A3)
- PDGFRA (platelet derived growth factor receptor alpha)
- TWIST1 (twist family bHLH transcription factor 1)
- MIER1 (MIER1 transcriptional regulator)
- TPX2 (TPX2 microtubule nucleation factor)
- ADNP (activity dependent neuroprotector homeobox)
- MIR10B (microRNA 10b)
- IRGM (immunity related GTPase M)
- HMMR (hyaluronan mediated motility receptor)
- MDK (midkine)
- AKT1 (AKT serine/threonine kinase 1)
- KIT (KIT proto-oncogene, receptor tyrosine kinase)
- LITAF (lipopolysaccharide induced TNF factor)
- TP53 (tumor protein p53)
- DHH (desert hedgehog signaling molecule)
- MIR21 (microRNA 21)
- SOX9 (SRY-box transcription factor 9)
- PDGFB (platelet derived growth factor subunit B)
- LIMK1 (LIM domain kinase 1)
- EYA1 (EYA transcriptional coactivator and phosphatase 1)
- CCND1 (cyclin D1)
- DACH1 (dachshund family transcription factor 1)
- ROCK2 (Rho associated coiled-coil containing protein kinase 2)
- MIR223 (microRNA 223)
- OMG (oligodendrocyte myelin glycoprotein)
- ASXL1 (ASXL transcriptional regulator 1)
- PTGER4 (prostaglandin E receptor 4)
- PDCD4 (programmed cell death 4)
- MNT (MAX network transcriptional repressor)
- ERBB4 (erb-b2 receptor tyrosine kinase 4)
- MAP4 (microtubule associated protein 4)
- NRAS (NRAS proto-oncogene, GTPase)
- HGFAC (HGF activator)
- ITGB8 (integrin subunit beta 8)
- CALM3 (calmodulin 3)
- CALM2 (calmodulin 2)
- EREG (epiregulin)
- CALM1 (calmodulin 1)
- ERBB3 (erb-b2 receptor tyrosine kinase 3)
- PTEN (phosphatase and tensin homolog)
- MIR146A (microRNA 146a)
- BNIP3 (BCL2 interacting protein 3)
- IGFBP6 (insulin like growth factor binding protein 6)
- SOCS1 (suppressor of cytokine signaling 1)
- TPT1 (tumor protein, translationally-controlled 1)
- KRAS (KRas proto-oncogene, GTPase)
- EPGN (epithelial mitogen)
- CDKN2A (cyclin dependent kinase inhibitor 2A)
- NECTIN1 (nectin cell adhesion molecule 1)
- SIX1 (SIX homeobox 1)
- VEGFA (vascular endothelial growth factor A)
- COL7A1 (collagen type VII alpha 1 chain)
- ZHX2 (zinc fingers and homeoboxes 2)
- LAMP2 (lysosome associated membrane protein 2)
- BTC (betacellulin)
- NGFR (nerve growth factor receptor)
- GPER1 (G protein-coupled estrogen receptor 1)
- MAP2 (microtubule associated protein 2)
- EWSR1 (EWS RNA binding protein 1)
- PROM1 (prominin 1)
- KDR (kinase insert domain receptor)
- BMP4 (bone morphogenetic protein 4)
- HRAS (HRas proto-oncogene, GTPase)
- SOX10 (SRY-box transcription factor 10)
- CD44 (CD44 molecule (IN blood group))
- TAGLN (transgelin)
- SGK1 (serum/glucocorticoid regulated kinase 1)
- EZH2 (enhancer of zeste 2 polycomb repressive complex 2 subunit)
- DDX53 (DEAD-box helicase 53)
- BIRC5 (baculoviral IAP repeat containing 5)
- RAC1 (Rac family small GTPase 1)
- ASCL1 (achaete-scute family bHLH transcription factor 1)
